GO term: perinucleolar chromocenter
Species: Rattus norvegicus
Database: Gene Ontology annotations
Description: A chromocenter adjacent to the nucleolus.
Identifier: GO:0010370
Parent terms: is a chromocenter
Aspect: cellular component
Evidence codes: ISO sequence orthology

Genes annotated directly (2):
- Piwil2 (piwi-like RNA-mediated gene silencing 2): located in, ISO
- Tinf2 (TERF1 interacting nuclear factor 2): located in, ISO
